NKAP
Homo sapiens, Enrichr library BioPlex 2017

Set type: proteins that physically interact with the named protein or belong to its complex
Resource: http://bioplex.hms.harvard.edu/

Genes (33):
- NKAPL (NFKB activating protein like)
- NKAPD1 (NKAP domain containing 1)
- NINL (ninein like)
- H1-6 (H1.6 linker histone, cluster member)
- RNPS1 (RNA binding protein with serine rich domain 1)
- CSNK2B (casein kinase 2 beta)
- USP7 (ubiquitin specific peptidase 7)
- CSNK2A2 (casein kinase 2 alpha 2)
- NOS1AP (nitric oxide synthase 1 adaptor protein)
- MDK (midkine)
- RSBN1L (round spermatid basic protein 1 like)
- PIP4K2A (phosphatidylinositol-5-phosphate 4-kinase type 2 alpha)
- SRRM2 (serine/arginine repetitive matrix 2)
- EPB41L2 (erythrocyte membrane protein band 4.1 like 2)
- AKAP17A (A-kinase anchoring protein 17A)
- SREK1IP1 (SREK1 interacting protein 1)
- ARMC8 (armadillo repeat containing 8)
- C1orf226 (chromosome 1 open reading frame 226)
- PNN (pinin, desmosome associated protein)
- JMJD6 (jumonji domain containing 6, arginine demethylase and lysine hydroxylase)
- ZCCHC17 (zinc finger CCHC-type containing 17)
- HECTD3 (HECT domain E3 ubiquitin protein ligase 3)
- RBM25 (RNA binding motif protein 25)
- PRPF40A (pre-mRNA processing factor 40A)
- ZZEF1 (zinc finger ZZ-type and EF-hand domain containing 1)
- CHD9 (chromodomain helicase DNA binding protein 9)
- SYNCRIP (synaptotagmin binding cytoplasmic RNA interacting protein)
- FTL (ferritin light chain)
- ZC3H18 (zinc finger CCCH-type containing 18)
- CSNK2A1 (casein kinase 2 alpha 1)
- TOPORS (TOP1 binding arginine/serine rich protein, E3 ubiquitin ligase)
- LLGL2 (LLGL scribble cell polarity complex component 2)
- DDX41 (DEAD-box helicase 41)
